Set: srr
Species: Homo sapiens
Database: Harmonizome dataset GeneRIF Biological Term Annotations
Description: serine racemase.  (NCBI Entrez Gene Database, 63826)
Set type: biological term
Association: gene-biological term associations from literature-supported statements describing functions of genes
Measurement: association by literature curation

Genes (7):
- CDKAL1 (CDKAL1 threonylcarbamoyladenosine tRNA methylthiotransferase)
- CDKN2A (cyclin dependent kinase inhibitor 2A)
- CDKN2B (cyclin dependent kinase inhibitor 2B)
- GCK (glucokinase)
- IGF2BP2 (insulin like growth factor 2 mRNA binding protein 2)
- MTNR1B (melatonin receptor 1B)
- SRR (serine racemase)
